microRNA set: MORF4L1
Species: Homo sapiens
Database: miEAA, miRTarBase mature

microRNAs (46):
- hsa-miR-106a-5p
- hsa-miR-106b-5p
- hsa-miR-1179
- hsa-miR-1226-3p
- hsa-miR-1271-5p
- hsa-miR-142-3p
- hsa-miR-148b-3p
- hsa-miR-16-5p
- hsa-miR-17-5p
- hsa-miR-182-5p
- hsa-miR-183-5p
- hsa-miR-20a-5p
- hsa-miR-20b-5p
- hsa-miR-222-3p
- hsa-miR-28-5p
- hsa-miR-29a-3p
- hsa-miR-29b-3p
- hsa-miR-29c-3p
- hsa-miR-302c-5p
- hsa-miR-3139
- hsa-miR-3143
- hsa-miR-3163
- hsa-miR-338-3p
- hsa-miR-340-5p
- hsa-miR-4503
- hsa-miR-4633-3p
- hsa-miR-4668-5p
- hsa-miR-496
- hsa-miR-519d-3p
- hsa-miR-526b-3p
- hsa-miR-548az-5p
- hsa-miR-548e-5p
- hsa-miR-548n
- hsa-miR-548t-5p
- hsa-miR-615-3p
- hsa-miR-634
- hsa-miR-6500-5p
- hsa-miR-6501-3p
- hsa-miR-6776-3p
- hsa-miR-6782-3p
- hsa-miR-6792-5p
- hsa-miR-708-5p
- hsa-miR-767-5p
- hsa-miR-9-5p
- hsa-miR-93-5p
- hsa-miR-96-5p
